PD232076
Homo sapiens, Probes & Drugs

Targets (4):
- KDM4E (lysine demethylase 4E): biochemical pActivity 4.4
- HTT (huntingtin): biochemical pActivity 4.45
- RORC (RAR related orphan receptor C): biochemical pActivity 4.75
- MAPK1 (mitogen-activated protein kinase 1): biochemical pActivity 6.7
